# negative regulation of amyloid fibril formation (GO:1905907)

Organism: Mus musculus
Source: miEAA, GO Annotations mature

microRNAs (1):
- mmu-miR-31-5p
